# nuclear membrane organization

Organism: Candida dubliniensis CD36
Source: Gene Ontology annotations
Aspect: biological process
Evidence codes: IEA electronic annotation

A process that is carried out at the cellular level which results in the assembly, arrangement of constituent parts, or disassembly of the nuclear inner or outer membrane.

Genes annotated directly (3):
- CD36_03960 (nucleoporin): acts upstream of or within, IEA
- FEN1 (fatty acid elongase): acts upstream of or within, IEA
- SMP2 (phosphatidate phosphatase): acts upstream of or within, IEA

Further genes annotated to more specific terms (8):
- CD36_72430 (Ran guanyl-nucleotide exchange factor)
- CD36_15730 (diacylglycerol kinase)
- FAS2 (trifunctional fatty acid synthase subunit)
- CD36_72380 (bifunctional diacylglycerol cholinephosphotransferase/ethanolaminephosphotransferase)
- ACC1 (acetyl-CoA carboxylase)
- VPS4 (AAA family ATPase)
- CD36_61060 (putative karyogamy protein)
- SKP1 (SCF ubiquitin ligase subunit)

Identifier: GO:0071763
Synonyms: nuclear membrane organisation
Parent terms: is a membrane organization; part of nuclear envelope organization
Child terms with annotated genes: nuclear membrane fusion (1); nuclear membrane reassembly (1); mitotic nuclear membrane organization (2); nuclear membrane biogenesis (5)
